Organism: Canis lupus familiaris
Source: Gene Ontology annotations
Aspect: cellular component
Evidence codes: IBA biological aspect of ancestor; IEA electronic annotation

Genes annotated directly (2):
- KMT2E (lysine methyltransferase 2E (inactive)): part of, IBA; IEA
- SETD5 (SET domain containing 5): part of, IBA; IEA

GO term: Rpd3L-Expanded complex
A protein complex that contains a histone deacetylase and is part of the chromatin remodeling machinery. In Saccharomyces cerevisiae this complex contains the Rpd3p, Sin3p, Ume1p, Pho23p, Sap30p, Sds3p, Cti6p, Rxt2p, Rxt3p, Dep1p, Ume6p, Ash1p, Dot6p, Snt1, Sif2p, Set3p, Hos2p, Tos4p and Tod6p proteins.
Identifier: GO:0070210
Synonyms: Clr6-LE complex
Parent terms: is a histone deacetylase complex; part of nuclear chromosome; part of chromatin
